Gene set: setbp1
Organism: Homo sapiens
Source: Harmonizome dataset GeneRIF Biological Term Annotations
Set type: biological term
Association: gene-biological term associations from literature-supported statements describing functions of genes
Measurement: association by literature curation
SET binding protein 1. This gene encodes a protein which contains a several motifs including a ski homology region and a SET-binding region in addition to three nuclear localization signals. The encoded protein has been shown to bind the SET nuclear oncogene which is involved in DNA replication. Mutations in this gene are associated with Schinzel-Giedion midface retraction syndrome. Multiple transcript variants encoding different isoforms have been found for this gene. [provided by RefSeq, Aug 2011] (NCBI Entrez Gene Database, 26040)

Genes (4):
JAK3, SETBP1, SRSF2, CSF3R
